Organism: Mus musculus
Source: Alliance of Genome Resources disease annotations
Evidence codes: IEA electronic annotation; TAS traceable author statement

Associated genes (2):
- Morc2b (microrchidia 2B): implicated via orthology, IEA based on MORC2 (Hsa)
- Morc2a (microrchidia 2A): implicated, TAS (Morc2a<em1Snupy>) PMID:34695197 | implicated via orthology, IEA based on MORC2 (Hsa)

Disease: Charcot-Marie-Tooth disease axonal type 2Z
A Charcot-Marie-Tooth disease type 2 that has material basis in heterozygous mutation in the MORC2 gene on chromosome 22q12.
Identifier: DOID:0110181
Synonyms: Charcot-Marie-Tooth disease, axonal, autosomal dominant, type 2Z; CHARCOT-MARIE-TOOTH NEUROPATHY, TYPE 2Z; CMT2Z
Parent terms: is a Charcot-Marie-Tooth disease type 2; is a autosomal dominant disease
